Gene list: SCC-25 cell
Species: Homo sapiens
Database: Enrichr library Tissue Protein Expression from ProteomicsDB
Set type: proteins with high abundance in a cell line or tissue by mass spectrometry
Resource: https://www.proteomicsdb.org/

Genes (301):
KRT4 ARMCX2 CHRNB4 KIT ALDH16A1 KYAT3 HERC6 EFNA4 FITM2 EIF2B4 SCD5 ZNF10 CYB5R1 LMO1 ABHD1 STK16 EXOC1 FLG2 SPIRE2 PORCN GJA9 ZNF425 RERE YIPF3 ADRM1
RIMOC1 ACACB SLC61A1 NXPH4 KRT6B GPR19 INSIG1 SYT8 GPR160 THBD VPS50 ZDHHC6 MST1R L3MBTL4 CLRN2 GGCX ZNF71 LSM14A DOP1B IFIT5 OSR2 ART5 IGF1R C1QTNF8 LINC00470
PRRT2 MAP7 MAP3K4 EMCN MYADM MARK3 ERV3-1 SGPL1 GBP6 PC CER1 EPHB3 NPC1 RHBDD2 RASGEF1A SNTB2 BEX5 HSDL2 ZNF630 SAMD9 UCP3 SERHL CRTAP CDIPT SYNGAP1
PGBD4 SPATS1 EBP MT1M CD1D CEP164 ERLIN2 PGM2 FUZ SERPINB5 ABCF3 PKN2 ZDHHC16 STAT2 NLRX1 PEX13 ISG15 HOXC13 EHHADH UBE3B TMEM183BP ALG2 SUGP2 OLIG2 SLC25A4
BBS4 VAC14 RWDD2A ZPLD1 PKP1 CCL17 TRAF7 GPNMB CAPN14 EPHA7 ZNF624 PRRX2 SACS FASTKD5 EIF3A SPG7 PRKD2 BRK1 MAOA PML PKD1 CDC14B KCMF1 TNPO2 OR6T1
PRDM9 INTS1 KRT13 SHLD2 TEX9 ARMH3 DTNA SLC16A13 DGCR6L CA7 HLA-DQA2 CNGA1 PGAP4 LACTBL1 ARHGEF16 ATM NLGN2 COX10 TSPAN5 UQCR10 HIP1R ASPM GLT8D1 GLG1 CNOT12
SLC25A35 OTOGL UCN3 LRP1 MAP3K11 C22orf39 PLEKHG7 SLC35E1 MAPK10 PYGL MAPKAP1 P3H4 OR52E4 XKR8 EIF3D KRTCAP2 MYO1D OTX1 HMCN1 FAM151B CDR2 ZNF100 ITM2B USP44 MGST1
LRRC38 ABHD8 RPL7A ASB16 STEAP1B SLC48A1 CHRNA9 PIAS4 SLC7A8 TNFRSF25 RXRG B9D2 TESK2 ATAD3B KSR2 KAZN SLC1A2 BSX GCNT2P1 SPG11 SLC25A37 ADAMTS8 MTPAP KDM4D CERS3
HRH3 EPHB6 OR14C36 PRDM4 URB1 OAS2 RPAP1 LBX2 BCAN FAM43B NADSYN1 SLC17A9 ZNF582 COG3 C1orf220 SCN2B ZNF577 EVI2A MFNG SLC35D2 IFIT1 WDR31 PVRIG FANCG COG4
SNX17 MBOAT1 ZBED3 PLAAT4 FEM1B CRLF2 SERPINA12 LUZP4 DYM KEAP1 CBX8 RPS27 MED1 NELL1 DIP2B ZNF302 DAZAP2 LCLAT1 TNFRSF10D ATP1B3 OR5AC1 IRF9 YPEL3 NCAPD3 GPR52
TM4SF20 SQOR CTR9 NRARP KCTD19 SIK1 SLC16A2 PARP14 DDX60 CEP72 AIMP1 OR8J3 CIB2 ZNF688 SEC31A ZNF83 IFNA10 ALDH2 PDE4C DYTN RIN1 ZFYVE26 RIC3 RND2 R3HCC1
BTC PCK2 PEX11B HAS3 ZNF818P SLC27A4 ABCC1 KLHL6 PEX3 ENPP1 ZNF805 ZAR1L FAM27D1 BHLHE23 KRT15 PTGS1 PCDHGA4 RTP3 NPAS4 DCTN1 MS4A7 ACSS3 PAQR7 DDX11 LINC00336
PTTG3P
